# CUL4A (cullin 4A) (part 4 of 4)

Organism: Homo sapiens
Source: GTRD 20.06
Method: at least one ChIP-seq meta-cluster of the factor in the promoter, -1000 to +100 bp from the transcription start site

Bound genes, continued:
GCKR, AFMID, HOXB-AS1, NFATC2, GREP1, C17orf58, TSTD2, TBX1, ENSG00000270218, PIANP, AC019131.1, SHARPIN, PPM1F, CD72, RAB8A, LINC02491, HLA-DOA, CNOT8, NECAP1, TMEM248, GFI1, ENSG00000264772, FLCN, ENSG00000259595, GARIN6,
HIF1AN, TMEM31, ENSG00000279154, ZNF566-AS1, AIFM3, SLC11A1, PCSK9, SLC22A12, AC009229.3, LEMD2, LINC01531, HPS4, EFTUD2, TNIP1, NTF3, CACNA1F, ENSG00000256790, TTC33, TMEM86A, DISC1, AC078776.1, HHATL, CPSF4, USO1, LOC112268198,
GOLGA7B, HAUS7, GACAT1, MIR762, ENSG00000257137, HRH2, SEPTIN8, SERTAD3-AS1, LTBP3, LINC02221, LHCGR, ENSG00000282718, AC112503.2, SNX19, PPFIBP2, WLS, GNA14, ENSG00000270299, ZCCHC7, TANAR, LINC01215, CHGA, MPPED2, LTA, EXTL2,
LILRB4, ACAA2, LINC00964, LOXL2, CAPN11, MTND5P11, METTL21A, ENSG00000258571, GIPR, FAM241B, IGFL2, FOS, CABP1-DT, MIR3667HG, ENSG00000240338, RN7SKP134, ZSCAN18, AC073094.1, CCDC97, AC005856.1, EIF2A, TRPV3, COMTD1, DLK2, RAB30-DT,
ENSG00000233766, TERB1, FAM53B-AS1, RYR3, GPBP1, MECR, JMJD4, TNFAIP8, ENSG00000251396, ENSG00000228499, SLC39A4, DRG1, SLC15A3, AC004080.4, GRID2IP, GNA11, AGAP3, PLCD3, ERF, KBTBD6-DT, ENSG00000275130, RNU6-160P, ENSG00000224786, PCNX3, SIRT1,
EHF, AC239803.1, AL121992.2, ARL8A, RPL21P55, DLEC1, BANP, BRD4, ENSG00000267990, MIR499B, SNORD115-28, TMPRSS5, CDNF, PRKCA, RAP1GAP2, ENSG00000259023, METTL3, GAREM1, SPACDR, CORO1B, CLCN2, DCTN6, PCAT7, GNG3, LOC124905134,
CCNYL7, CSTF1, AGRP, LRFN2, JAKMIP3, AL121906.1, AC018766.1, ASB1, EHD1, ENSG00000273025, ABHD14B, MARCHF6, CBFA2T3, FBRS, ZNF385D, DELE1, LOC101927093, IPO9-AS1, ONECUT1, AC007314.1, C10orf67, MIR3934, NYAP1, KLF7, LRRC41,
TMEM186, RNF41, TMSB10, RUSC1, NPM2, QPCT, ENSG00000283251, SPTBN1, LINC02033, MMRN2, BBC3, LOC124900270, AL096828.1, RPL7AP6, C15orf40, HIBCH, ENSG00000259164, MTCH1, AQP5, EAPP, CA5A, ENSG00000280143, TRPM8, ZKSCAN4, RNA5SP446,
RBP2, AL512598.1, MGAT2, HLA-J, MIDN, MIOS, CCR7, SNHG20, GRB2, AC142472.1, ENSG00000236054, TM2D1, MTHFD1, STX1A, MIR4418, AC092916.1, PTGIS, IL17C, FOLR1, TEX264, ENSG00000214886, SSX2IP, MPP3, COL9A1, MT-TQ,
AC110760.1, RRAD, PIERCE1, MTTP, ENSG00000235262, ENSG00000271215, ENSG00000226808, FARP2, LRP3, AP5S1, LRP5, ENSG00000103832, FBP2P1, TMEM259, GHSR, ENSG00000279429, HOXA11, LSAMP, MIR124-1HG, PFAS, FGF22, FTSJ3, AC018904.2, RPS8, DIP2C,
HOGA1, SOCS2-AS1, ENSG00000277542, SDHD, PLPP6, ST3GAL3, NIPBL, WDR87BP, CXCR2, AC002094.4, ABCC3, DDR1, ENSG00000200867, GABARAPL2, PPP1R15A, RAB17-DT, HMGXB3, MYH7, MAP2K4P1, ZNF627, MIR1302-7, LOC101929494, SLC25A48, LOC124900481, MED26,
PLPPR2, GFI1B, DAPK3, AC009720.1, SLC30A3, AC018558.1, NTNG2, STX4, ENSG00000223982, DNAH17, ZBTB7C, SNRNP35, RNY4P14, MACROD1, MIR4749, ENSG00000278404, CYP3A5, FAM167A-AS1, SYTL1, FSTL1, TDRD10, ENSG00000226356, ENSG00000266009, ST6GALNAC6-1, SEC13,
SBNO2, AC016737.2, AC018521.4, PEX5, AL157871.2, TRAPPC14, SYT6, ZDHHC7, HOXA6, ENSG00000263505, ENSG00000237200, REL, MIR142HG, SCN4B, ENSG00000274664, NONO, TAF1, RTL1, VSIR, LOC105372435, RNU6ATAC11P, CD74, LDLRAP1, IST1, DDIAS,
LINC02930, MIR4667, MYOZ3, FOXO1, KCTD15, ENSG00000279315, ARMC6, ROBO3, PLEKHA2, DNASE1L3, ZCCHC24, SLC25A10, ENSG00000225413, XPO6, CCDC28A, AF213884.3, GNB1, ENSG00000262008, ADAMTSL2, ENSG00000279152, ETV4, MAGEA4-AS1, PTPN7, RPL28, CTSE,
FIZ1, MMP20-AS1, PLEKHO2, GAL3ST4, AC084125.3, ENSG00000253798, LMAN2L, ENSG00000221961, RAB18, HNRNPUL1, LINC02314, MLXIP, ETNK1-DT, PIDD1, MARCO, ENSG00000266050, ZNF580, RPS6KL1, EXD2, CCDC200, AC091917.2, EIF1B, VCPIP1, AC008035.1, VPS13B-DT,
DYDC1, OR52W1, AKAP1, PTPRT, PHF19, JCAD, ENSG00000249738, KHNYN, SCARB2, LALBA, ZBTB17, ENSG00000184414, ANPEP, ADORA1, DSCAML1, MEGF8, VANGL1, ABHD2, SACK1F, ILRUN-AS1, AL591686.1, AP4M1, CRNKL1, WDR24, TMEM62,
PARVA, ENSG00000255091, ENSG00000229072, LPAR5, VWF, ZNF691-DT, RPSAP62, PPP2R5B, ZNF667, ENSG00000275234, ADAMTS13, PER1, GTF2H4, HFE, KBTBD6, PABPN1L, RIF1, RNU1-47P, MTND1P15, FASTKD4, AL139254.1, CMARR, MMD2, TOMM70, OR1L4,
LDHB, RNA5SP432, CAMSAP1, COMMD7, FCN3, MFGE8, PTK2, ENSG00000236008, NPY, DPP9, TAOK3, MLXIPL, ENSG00000234832, NSD3, DGKD, AL020996.1, CDKL2, LINC01950, RPS6KB2, PLEKHG4, TFDP1, CBX7, ANXA13, AL583810.1, ELP3,
DGKA, ENSG00000283663, ATP6V0B, BX890604.1, ENSG00000235280, LINC00339, KCNJ14, HEXA, AC091563.1, QRICH1, RELA, AC068025.1, LRRC45, C3, DPYSL2, KCNK9, AARD, KCTD19, EGFR-AS1, LOXL3, AC113189.1, ZFYVE28, TBC1D22A, DNAJB12, PDGFD,
UGDH-AS1, LARP4, SCUBE1-AS2, ADM5, ARHGAP22, ATXN2L, TOR1A, MESD, TSPOAP1-AS1, ENSG00000279407, CELF2, MYO1D, LINC02138, ALDH1L1, UCP3, ENSG00000224097, AIG1, GOLGA7B-DT, ENSG00000273750, RIN3, ZNF276, SIRT7, KRT16P1, PROC, RRP36,
ENSG00000270248, WDFY2, RSPO4, TMEM108, AC009119.2, ESPNL, SYT12, TNNI2, CDK5, DMWD, SMG7-AS1, SLC39A13, NEUROG2-AS1, HMGB1, BDNF, AC068675.1, PPM1H, MIR3193, PBX1, AC018529.1, TFF3, ST7L, ENSG00000236255, ZNF513, ENOPH1,
SRRD, AL355490.2, ZNF544, CHIT1, C2orf80, ENSG00000181135, IVNS1ABP, ENSG00000255123, SHANK1, PGD, ENSG00000240050, DCTPP1, RUSF1-DT, FADS1, EXOC3, CEACAM19, CHD4, LYPD4, FKBP5, ENSG00000236208, ALG10B, AC148476.1, ENSG00000254979, TSPAN31, EIF4EBP1,
ARMH1, MCRS1, POLK, CARD10, CCDC140, REC8, CDCA7, ENSG00000235410, NBPF1, TMEM105, NIM1K, AVPR2, RSAD1, PLD2, ENSG00000255864, FNDC8, MT-TE, LTF, FAM151A, MIR193BHG, ANO10, LMAN1L, SERTAD4, FDXR, FTSJ1,
AC116003.3, ENSG00000232354, TGM1, SLC38A6, POGZ, HECW1, STON2, ENSG00000250282, RPS2P5, FRG1JP, ERBB4, ENSG00000239792, OR8B4, PTGDR, NCAM1, SLC66A2, IL11RA, GUCD1, POFUT2, METTL1, LOC124900242, NAP1L5, CTTN, DIO2-AS1, ENSG00000278744,
DNAJC17, B3GNT2, KLK2, PSMC1P4, TLE6, RNU6-1305P, RNU1-94P, XXYLT1, APOM, COL6A4P1, TPI1, SLC38A10, MIR1237, SLC13A4, DEAF1, SNX24, LOX, MGLL, LINC00635, ATP4A, LOC107987282, FANCD2, ISX, AL121894.2, ERN2,
TARS3, NDUFB11, Z82173.1, AL162274.2, HNRNPF, KLHL35, ENSG00000278791, SMU1, NACAD, SRRM2, LSM1, AHDC1, RCAN1, HAPLN4, S100A11, TOX-DT, ENSG00000230525, SLC15A4, AC005606.2, LOC124900399, CDK6, LY6H, ACSS2, CDH4-AS1, IFT88,
ENSG00000230022, VPS9D1-AS1, VOPP1, TCF12, FMO6P, AC009487.1, AKT2, CCNL2, GPS1, PPARG, CDK13, CHRNA10, NBEAL2, GUK1, INGX, KCNMA1, DDX52, WDR74, PVT1, ENSG00000233183, GALNT5, CFAP157, EBLN3P, ENSG00000259130, TEN1-CDK3,
TMEM175, SSH3, DNAJB6P8, AC139530.1, TTC22, CSNK1G2, FXYD5, TMEM131L, KIAA1614, SNRPG, TGFA-IT1, DDX5, CYP2B6, AL365181.3, ENSG00000259236, ENSG00000233806, ENSG00000269549, PPP1R10, CTTNBP2, LOC105373411, LINC00479, AC078852.2, MIF4GD, ENSG00000264589, PRMT8,
AGAP1, ENSG00000228432, ESRRA, KCNC4-DT, ENSG00000234457, CNTNAP1, NEFH, GSDMA, GLUL, AC020634.2, ENSG00000215440, UACA, APLP1, OASL2P, ENSG00000239995, UCP2, MED23, ENSG00000272834, TXNRD2, CDK5RAP3, LINC02724, ENSG00000230026, MIB2, ATM, ENSG00000273796,
ACSS3, PIK3R5, CDK19, CALCOCO1, UNC119, IGLVI-68, AL020994.3, SPMIP6, FGGY, GPR26, PRCP, KIF7, TRAJ44, NAPSA, SNORD115-37, GNB3, AARS2, ENSG00000232115, MIR6726, ADAMTS4, ISLR2-AS1, ENSG00000266953, LINC01342, PCED1A, RN7SL523P,
MIR185, CEP192, EED, HOXA7, PSRC1, GABRA1, MPP2, CACUL1, ENSG00000280024, ARHGEF15, UTP4, ENSG00000243225, KIFC3, ENSG00000236333, NSMCE2, PKP4-AS1, SBSN, ZNF839, SRF, MIR4432HG, CHSY1, AP001476.3, AL049536.1, FNIP1, FTX,
SNTA1, ENSG00000283253, SOCS1, CDCA4, SMARCA4, ENSG00000281359, PLOD3, TIGD2, OR5BA1P, RAB7B, FLNB-AS1, ZNF385C, GSDMD, C19orf85, TEPSIN, AC104779.1, ENSG00000279123, NOD2, ERC2-IT1, RPL7L1P2, LRRN1, PNMA2, GOLGA3, FZD4, KRTDAP,
MFSD12, PPIL3, ZFHX3-AS1, BHLHE22-AS1, B4GALT2, ENSG00000265916, ASPHD1, DUOX2, PDCD6IP, PKN3, TRMT2A, AL158817.1, LINC02213, AC011840.4, MT-ND5, AC013480.1, ZNF143, CD82, ENSG00000214546, NNAT, HLA-DPA1, LGALS4, NRXN3, CERS2, CLC,
PCGF5, AL358472.4, ENSG00000283176, WDR19, ENSG00000223948, PRRX2, HTR3B, SPAG7, TAFAZZIN, RNF130, ENSG00000263585, WDR45, SAMD3, ENSG00000279044, YJU2, CTRB2, STKLD1, EGR2, ENSG00000146147, RAB4A, ENSG00000256902, TACC1, PPP3CA-DT, PPP1R1A, LARS1,
ASPHD2, ENSG00000270160, CERT1, KCNN3, ENSG00000232791, ENSG00000262730, NFE2L1-DT, PPP1R9B, EPHB4, SESN2, MIF4GD-DT, MOV10L1, ENSG00000260123, FAM216A, HNRNPL, SH3TC1, PLEKHB1, NUDT22, VPS33B, AC005580.1, DPF3, EVC, APOLD1, ENSG00000253889, LIN37,
HSPA2, TRMT5, TEDC1, SYT16, OST4, PLXND1, SEMA4G, ANKZF1, BARX1-DT, ENSG00000254183, SPOCK2, SCNN1B, DTX1, AC079600.3, EMX2, AL596087.3, ZXDC, SLC6A4, AC022154.1, DAAM1, TBC1D10B, PCBD1, ERMAP, TNN, MIR4259,
SMIM1, ENSG00000228146, MAGI2-AS3, ANTXR2, LEAP2, ZNF331, ASL, SLC45A4-AS1, NOTCH2, GTF3C2, SLC49A3, KRIT1, IFITM2, RTKN, DBH-AS1, KCNS2, DPP7, STX5-DT, FTO, AL157834.1, SUPT5H, CST9, HGFAC, SETDB1, PISD,
LOC124900521, PPM1G, ENSG00000272967, CDH11, TM9SF4, AL008733.1, UBE2QL1, ENSG00000281941, SLC24A1, FGFR2, ENSG00000277500, EXOSC7, PAICS, MIR4777, TMEM8B, SOX2, ENSG00000267261, HDLBP, ENSG00000197943, ENSG00000237352, IL11, DNAH1, NIP7, KPLCE, ENSG00000272442,
NTF4, LINGO1-AS3, AL135818.1, EML3, SLC1A5, LNCTAM34A, DOP1B, ENSG00000230865, GABRB1, EPHB3, CRABP1, SGK2, PPP1R13B, INTS7, AC092807.3, LTAP1, CEP131, TMEM204, LEPR, FARP1, ENSG00000279176, GFOD1, CD300LF, RNVU1-34, GNAS,
SNORD116-17, MYADML, TIMELESS, LINC02168, ENSG00000249830, MLPH, ZNF207, MIR4635, RNF223, AIRN, TMEM234, AFF1, OR10AH1P, VPS51, SCARB1, COPS9, HSCB, DYNLL1, FAM229A, CROCC, AP003419.3, PLD3, RTN2, ENSG00000224086, ADCYAP1R1,
ELMO3, THAP10, RNA5SP486, FOXE3, ENSG00000228141, MASP1, DCAF8, ENSG00000259832, DHRS4L2, WDR83OS, ENSG00000274817, ENSG00000205754, EVC2, CYP24A1, ENSG00000235069, AC022400.2, ENSG00000277941, KRT4, RPS6KA2, AC109460.1, CDH4, GUCY1B2, CHPT1, SNORA5C, SLC9D1,
PWWP3A, NDNF, DDX6, CEACAM4, IRX4, MTND6P4, PPFIA3, LOC105375638, ENSG00000211683, ATG13, RNU6-369P, MLH1, LOXL1-AS1, ADARB1, CDH18, LRRFIP1, HSPA8, MAGED2, LOXHD1, NUTM2D, TRIB1, MIR3154, EFEMP2, ENSG00000223725, RIOX2,
CNOT4, CSF3R, FAM220A, MRPL24, RPL29P2, ENSG00000258425, UBXN4, ESAM, SST, FBXL6, MTCYBP18, SPPL2B, RPL31P46, ENSG00000214297, LMBR1L, AC113192.1, IGKC, RN7SKP288, AC008635.1, CES3, RPL7AP53, EPN3, LINC01704, PRKCSH, MYO7B,
ENSG00000228275, OBP2A, PRR23C, PHC3, MICOS13, RNU1-74P, SLC17A7, PGLYRP4, PARVB, THOC1, IFITM9P, TMEM64, DDX25, AC091736.1, TSPOAP1, EPPK1, TNFRSF1A, AC005280.1, C17orf107, ZNF793, AC007786.2, CD93, ENSG00000269961, ENSG00000228477, RAB4B,
CELF4, HOXB3, ENPP3, PITPNB, SHKBP1, APP-DT, PDYN, SHD, LINC03048, NIPAL2, PITX2, ITPRIP, PFKFB3, AC087565.2, ENSG00000244301, LINC00494, LINC03042, OTOP3, FXYD3, SYNE2, TNNT1, AZIN2, ENSG00000228398, ADCYAP1, KLK11,
SLC22A8, ENSG00000226783, REG3A, DNAAF3, ENSG00000266844, WBP1LP1, SACK1E, ENSG00000255236, LOC110467522, IL34, ADAM8, DENND6B, MACROD2, TTLL3, EEF1D, SIX6, DLAT, KCNA2, DAB2IP, MTNAP1, TTC12-DT, WFDC21P, RSU1, GNRH2, CLDN15,
ENSG00000271680, UPK1A, CDK16, SCN4A, MCM3, STPG3, ZNF511-PRAP1, CARS2, GIPC2, KREMEN2, ATP1A1, AC009505.1, CEACAM20, BAIAP3, FBXL18, LOC124904701, TCOF1, LIMCH1, MACF1, C1QTNF4, ZNF471, ENSG00000249745, STAT6, NELFE, POLR1C,
AC008667.4, MIR3646, CCDC91, IGHD2-15, TRAF4, TEFM, MIR5705, KCNAB1-AS1, RHBDD1, LINC00500, NPTXR, RNF222, GJA4, DBN1, AGXT, ENSG00000224129, RAB40B, MIR609, AC005041.3, TMIGD2, MIR1470, DOK4, DEFB109F, CANX, RPS13,
SPATA6, CNOT9, BUD31, UBE2G2, TRBJ2-2, ENSG00000272994, PIM1, SERPINA1, MIR4512, MAP3K3, TBC1D29P, KMT2E, ENSG00000233483, SHC2, AL683887.1, FKBP4, AC004854.2, DENND1A, SCGB3A2, AL133268.3, GPR142, RN7SL704P, RPL17P34, GIGYF1, LOC100422013,
PPP3R2, DNAJB11, CPEB1-AS1, PPP5C, M6PR, ZNF283, UNC13B, B4GALNT3, FAM20A, AC243547.2, NXPH2, TBC1D21, LOC124903615, AC073842.2, ANKMY2, LOC100132172, C6orf15, ENSG00000267533, TACR1, STK11IP, CPLANE1, MUC20, RPL19P15, ENSG00000261487, FKBP4P6,
NXNL2, RND3, LINC02611, LMBRD2, COQ9, MOK, ARL5C, PSME2P2, AL132712.2, TP53BP2, ENSG00000273900, OPRM1, KMT2B, CERS5, ACSBG1, PEG10, LINC00957, AL512785.1, CAMKMT, AC002056.2, FCHSD2, RPL21P86, AP001469.3, AC008525.2, NKAPP1,
AC099681.3, MINDY1, MIR3125, NETO1, HSPE1, KCNH1, ZFR, ENSG00000259579, ENSG00000278990, DCTN2, AC111170.2, RN7SL468P, MKNK1-AS1, KLHDC9, CLIC1, BTBD9, AC006262.3, COL14A1, DDB1, NDST2, ENSG00000271284, AC026462.2, MT-TW, AC007405.2, ARHGEF3,
IL15RA, APRT, ABCG1, AC005722.4, ZNF367, NPTX1, TMEM185B, MAP4K2, ZSCAN9, ENSG00000255054, LOC122455340, ENSG00000255182, SARM1, GABRP, NPAT, SMIM29, DUSP15, ENSG00000228957, COL24A1, TMEM229B, SLC46A1, ABCG2, SLC35D4, RNA5SP333, LOC105372710,
DLG5, ZNF668, RPL21P127, FIP1L1, AGK-DT, MIF, GCK, LRP4, AC019254.1, ENSG00000226973, AL392046.1, AL591845.1, ADCY4, ENSG00000233820, AKAP8, ENSG00000280893, TEAD2, RSPH1, ENSG00000248184, KCNIP3, ARHGEF25, NFATC1, ENSG00000236762, AP003718.1, ENSG00000224441,
KCTD17, NFATC4, PRH1, BICDL2, PSMB3, AC104836.1, TNFSF8, CES4A, SLC1A6, NAA60, ZNF540, RIC8A, LINC02727, DCTN1, INTS9, ENSG00000230729, PYY2, KRT5, MIR6858, SH2B1, DAPK2, NCALD, GLI4, OLMALINC, POLR3E,
UBXN10-AS1, ATP13A2, AC100786.2, IQCF3, TEAD3, ENSG00000230212, RBMS3, PARP2, ARHGAP44, SEZ6, BARX1, PLEKHM2, DPPA4, FLYWCH1, VWA3A, EDDM13, TLL2, CCDC88C, AP003119.1, MAGEC3, KNDC1, ENSG00000243016, SNCAIP, AC023421.2, MIR342,
DDX59, ENSG00000230914, PRR23E, LINC00639, LINC00466, AL035404.2, METTL4, AL031651.2, MIR1260B, MYO1F, RSPO2, PLB1, CCSER1, GMPR2, AC104237.2, AC007795.1, PCYT2, GRIN2D, PLXDC1, RN7SL635P, ENSG00000204685, ENSG00000226131, LIF-AS1, HS2ST1, ADGRG5,
FLJ30679, LOC124901990, ACP4, ENSG00000250100, GALR3, LOC124900314, AP001107.3, ENSG00000233203, MSH5, SVIL-AS1, SSC4D, LINC02072, EIF4E3, ABHD16A, ATXN7L1, ACE, IL32, ARHGAP44-AS1, RAB3IL1, DGKQ, KCNJ2-AS1, PNKP, LOC101927708, CYP2D8P, LZTS3,
POU6F1, EXT1, TRMT10A, ZNF548, ACTR8, ENSG00000255919, ATP9A, MYL11, FLAD1, AC103726.2, PRICKLE2, C11orf98P3, DPF1, KRT80, C9orf72, ODF2L, DOC2A, CACNA2D4, UBLCP1, NDUFA6-DT, SLC12A8, ENSG00000238018, USHBP1, BX470209.1, ABCA2,
DEF8, GDNF, IMPDH1, HTRA2, STUB1, CLASRP, CLU, SLFNL1, WFDC3, RNF139, PRAMENP, ENSG00000251301, ATOH1, SKIC8, GDPD3, HOXD8, SBF1, CNIH1, LOC100506235, EBF1, SHOX2, LYPD5, PKN1, KRT18P55, LINC01152,
COA6, LINC02954, KCNH3, ADAMTS7, FBXL19, LOC100419668, ENSG00000237947, ADNP-AS1, LRRC37A5P, ENSG00000255965, BSDC1, MMP19, BBOF1, SLC44A4, CPN2, ENSG00000264324, AP005271.1, AC007349.3, EML2, LIG1, SDK2, TOMM40, FBXL14, SFTPC, FAM110A,
TUB, RN7SL614P, PRLHR, ZNF503-AS1, USP34-DT, TNNT3, IGLC7, DNAH5-AS1, TAP1, WNT4, PRRT1, ZDHHC14, BLOC1S3, LRMDA, SKIL, AC118553.1, ITGB5, LINC00690, MST1R, FSTL5, CDV3, SPNS3, CAP2P1, RRP12, NHLRC2,
CLIC5, HLTF-AS1, FBLIM1, ENSG00000262031, KLHL22, AC116021.1, MIR4258, SRRM4, POR, SLC25A51P4, KIF5C, RBPMS2, HSPA5, ALOXE3, DAO, FAM239C, PHETA2, PPP2R5C, SEC14L5, ENSG00000253266, ENSG00000262481, NAT10, MS4A6A, F7, AC010163.2,
KIFC1, NLRC5, ARHGAP8, TIMD4, PILRA, LETM2, MAGOHB, ZNF512, TGOLN2, ERLIN2, RPIA, CSTP2, FHAD1, WDR91, AC087222.1, GAR1, BGN, NAT16, CD22, IGHD3-10, MT-TM, ENTR1, ENSG00000267426, CYSTM1, SERPINB13,
H2BP6, MTND5P34, LOC100996361, ZNF274, BLTP3B, STON1, MRPL37, ENSG00000259826, ENSG00000236146, NEXMIF, ENSG00000242308, ENSG00000260103, MIR7152, CCDC180, CFTR, CRYAB, BRD9, ENSG00000255093, NIF3L1, TNFRSF13C, LOC100420845, PCBP2P4, RPL37P5, DYM-AS1, C22orf39,
ENSG00000271853, RBFOX1, COA4, CABP7, TIE1, FUT1, UCK1, PPP1R3E, ETAA1, FAM193B, ADGRL1-AS1, MIR4737, PSD, RPL37A, MAMSTR, ENSG00000259393, NCAPD2, KLHDC7B, TIGIT, MIR4304, ADD3, ENSG00000283142, CYB561, RN7SL556P, SCAMP3,
ENSG00000227508, PHKG2, INAVA, PSMB5, MTATP6P26, RN7SKP9, RAET1E-AS1, BRD1, CSNK1D, LYPD3, AL645608.8, BAG6, RN7SL703P, DGAT1, TTC7B, MACROH2A1, IFT25, GORAB-AS1, NFE2L1, SDR39U1, LOC105372209, IMP3, HSPBP1, TMEM132A, OR1F1,
TELO2, AC068385.1, ALOX5, AC106872.9, SEMA4B, PECR, MTCO3P12, AC006042.1, AP001626.1, FBXL7, CATSPERZ, FLJ12825, ENSG00000236480, AC008760.2, GLS2, STK36, IGFBP7-AS1, PRSS27, PROX1-AS1, TMEM120B, ENSG00000279387, PFKFB4, AC034187.1, HOXB9, ALDH1A2,
EPHX2, ENSG00000170089, ZNF475, BHLHE40, FAM131B, ENSG00000230603, AL021707.5, CRYBG2, RNPS1, KCNK4-CATSPERZ, C5orf63, AC092447.8, EGFR, AP003550.1, AC113133.1, AC073283.1, EMILIN2, ARID5A, PRICKLE3, MIIP, OR3A4P, PRSS36, SELENOF, VRK3, ENSG00000268157,
SELPLG, ENSG00000279935, NPR2, ZNF827, LOC339685, CYB5R3, KIF1B, AC127496.5, BLZF1, CDKN1C, MTX1, PARP3, FXYD2, ENSG00000249189, ENSG00000254860, KCNK15, AC005342.1, KIT, TCF7L2, ABCA15P, ENSG00000277563, EPN1, LOC101929698, CORO7-PAM16, PHF3,
GGCX, PCBP4, MEGF6, PLBD1, MIR1269B, LINC01097, CPAP, ABCA13, ATF6B, TRCR1, TPSAB1, ENSG00000258973, BPI, TUG1, ENSG00000267748, DNM1, EXOSC4, LOC124900637, FBF1, ZNF710, ANKRD23, TSSK3, ZNF569, AL121892.1, KRTAP5-AS1,
ENSG00000252011, ENSG00000243981, AC013549.3, RARRES2P10, ZIC4, H3-5, TSPEAR, MAGI1, NRIP3, WNK2, TGFB3, NFIX, ALDOA, AC068898.2, GGACT, TLE4, COPS7A, POLR2H, CCDC112, SPIN3, BOD1, AC012409.1, DENND4A, ATP5PD, CPT1A,
AKAP13, FAM167B, PTPRN2, ANGPTL8, XRN1, ENSG00000266955, SEPTIN5, LENG8-AS1, ENO1, ENSG00000225334, VGLL4, TRAF5, FLI1, LOC388282, C11orf58, AL645941.1, ACO2, KCP, ARHGAP29-AS1, ENSG00000259275, DENND2B, EVX1, ACTR1B, RPS12P15, MIR4530,
ARSA, BAG1, LTB4R, LINC02983, TINAGL1, MTND6P3, ENSG00000276048, STAT4, KIF3C, MIR146B, RTF2, ENSG00000256280, MVP, LOC124904039, PHB1, LL22NC01-81G9.3, ENSG00000231292, CIMIP1, NDRG4, HVCN1, ENSG00000259641, ENSG00000225914, C1RL, MIR3138, ENSG00000220139,
RARRES2P6, TSKS, AL132796.2, ALDH1L1-AS1, AXIN2, ITFG2, ENSG00000261416, AC098934.4, SPIN2A, LOC105370997, AL449423.1, SYT9, ENSG00000245059, ENSG00000232963, RORA, LINC01410, LIPA, ABCC5, MARVELD3, OTOF, PHACTR2, KLK1, ENSG00000151067, LPCAT3, SAXO4,
LINC02731, POLD4, SLAMF7, MTND3P20, SLC13A5, HNRNPDL, ENSG00000224155, AC073578.2, SFTPD, CTSH, YEATS2, AFAP1L2, PPP4R2P5, ZNF793-AS1, PEX11G, PAPSS1, ISYNA1, MIR1910, PKP3, AP006547.1, AC073263.1, LDLRAD4-AS3, C17orf67, CCNDBP1, SLC35H1,
TCF4, ABCB6, AC016700.3, HOXB2, AC012510.1, GPR199P, ZNHIT3, SLC22A11, CD79B, ENSG00000264714, ENSG00000264148, LOC339298, TH, DMPK, BTBD19, CES2, GRAMD1B, MRPL13, PTPRS, MLEC, CBLN2, B3GNT8, TLNRD1, CPA1, CXCL16,
WNT2B, C17orf75, PDE11A, LOC101928994, TECR, SGSM3, AC011491.3, ESRP2, YIPF2, NIBAN3, PTPRO, MIR7973-1, PIP4P1, LINC03015, LOC105373440, AC012507.3, DPY19L2P4, RNA5SP407, GRB7, AXDND1, TRIM7, ARHGAP39, ITGAD, ATXN2, RPP38,
ARHGEF2, PAGR1, HIRA, STON1-GTF2A1L, MIR182, PSMD11, DMAC2, MIR4701, EDC3, PDLIM4, ENSG00000234937, PSG8, CDKL1, SF3B6, ZNF683, ENSG00000262147, PSTPIP1, FGD3, SH2D3A, POGLUT2, PRSS3, CCDC33, SLC12A3, FHL1P1, CHFR,
MIR6804, ENSG00000250619, AP1G2, VSIG10L, DCAF4, ACSBG2, AC027779.1, MTCO1P42, VPS39, VPS4B, RPL12P7, ADGRG3, COX11, ETV1, ENSG00000255136, GUCY1A2, RHOBTB2, HS1BP3-IT1, ALS2CL, ENSG00000237298, RBPJ, ZNF74, CSF1R, ENSG00000253841, DPP3,
PRSS56, SERPING1, MIR6071, NRN1, ATP4B, ENSG00000248216, IQCF6, ZC3H14, CRB3, SENP2, ITIH4, MED12, LIPE, ANKHD1-EIF4EBP3, ENSG00000283179, TGFB1, IQSEC1, ENSG00000264116, HINFP, ATP5F1C, LINC01524, AC016168.1, AC024267.6, ENSG00000234193, ENTREP3,
COQ8B, ENSG00000268938, PLEKHO1, PLA2G6, ENSG00000254780, ELAPOR2, DERL3, ARRB2, ZNF529, SGSM2, CENPE, CD101, KRT8, ENSG00000200783, RAB6A, GATB, TTYH1, CCDC88B, DMAP1, JSRP1, ITGAL, GPANK1, HDAC1, NNMT, TWF2-DT,
RN7SL670P, AK8, PABPC4, RAB27A, PHYKPL, TSEN34, SPART, TOX4, NKAIN3, CDC50A, CYP3A7-CYP3A51P, MAST1, AL590714.1, ANKRD40CL, CASC11, FBXO41, EDC4, AP006545.1, DIP2A, PPA2, CPT1C, LINC01656, NOP53-AS1, VPS50, CXXC4,
PLEKHA4, ENSG00000262434, SIX4, FKBPL, PLEC, AC010542.2, ANKRD46, PRKACA, AC135895.1, PCNX2, ITGB2-AS1, DDX56, OLIG2, TUBB4BP2, AC068389.2, MRPS22, LINC02565, PROZ, MTATP8P1, TRUB2, ZSCAN5A, H3P17, KCTD1, FGF3, TMEM74B,
AGBL2, ENSG00000233099, RPL24P6, ENSG00000231103, SNORA30, MIR6882, UMODL1, AC105105.4, CAMK2B, CLCN1, HSD17B3, LGALS9, MIR769, RPL31P34, RBSN, ENSG00000278999, AC092675.1, LCN2, GNAI2, ZNF773, GALP, ENSG00000267280, AC010969.2, ENSG00000273084, LINC02734,
ENSG00000214433, RNA5SP256, ENSG00000267241, ERVK3-1, AC092162.2, AC027601.3, SMAD7, ENSG00000263154, RPS6, ACSS1, SHROOM3, ENSG00000144455, MIR328, RBM34, RN7SL850P, ZMYND10, ZNF296, KRT14, MOB3C, COPS3, DPEP1, RFKP2, PIK3R1, LSM5, RNU6-377P,
CCND3, RAB5B, ATP1A3, ENSG00000283529, CDC42EP5, MIR1249, DDN-AS1, ENOSF1, PXMP2, EML4, AQP6, LOC105369167, PTX4, SUCLG2, RABGEF1, BCAM, VPS13C, INTS11, AMBP, ENSG00000267764, YWHAZ, CABP4, AL034548.1, LINC00910, RPS12P20,
ENSG00000204791, RN7SL356P, IGFBP5, ENSG00000267389, ENSG00000103200, RNF34, MOSMO, IL10RB, CYP11A1, SVOPL, IDH1, LOC105369147, SRL, DUS3L, SCX, CLUH, ZBTB47, WNT10A, MCM7, ARMC9, EMILIN1, ANKHD1-DT, MIR877, RLBP1, TMEM184B,
CCDC120, LOC101929227, DCSTAMP, RAPGEF4, ENSG00000236519, RPS6KC1, ZNF385A, AC018553.1, ENSG00000273171, LOC105374971, LELP1, NEB, ENSG00000269741, SPOUT1, CKMT1B, CYP4F33P, BRSK2, BLTP2, PPP1R26, FAIM2, PACSIN2, BYSL, IGDCC3, AL391119.1, XRCC6,
ENSG00000266155, ABCC8, TMEM239, NAGLU, CD27, KLHL42, OTOG, SLC16A3, CRYGA, AL137796.1, ENSG00000224671, MIR5002, ZBTB9, AC111182.1, LRRC4B, VSTM4, ST8SIA1, CELA3B, ATF7-AS1, LOC105370409, SNU13, AF001550.1, ENSG00000184012, WDR83, RNU6-24P,
MTOR, BCL9, DDX54, KIF23-AS1, LOC124900192, CDHR4, TMEM269, AVIL, ARHGAP35, KCNAB2, ENSG00000214743, ASCL1, LRCOL1, TRIM62, SV2B, MAP4K1, CYRIA, SNORD116-5, DEFA6, ARHGAP28, ZNF568, FAM90A1, PPP3R1, AP006287.2, ATP2B3,
UTP6, AC147651.3, AC011466.3, CREB3L1, SULT1C2P2, TKTL1, IGHJ1P, AC092171.4, LINC00484, TAF13P2, ENSG00000223782, QPCTL, PSMD3, IL18BP, SLC6A13, RN7SL546P, ENSG00000232595, LINC01744, VTRNA2-2P, MUC5B-AS1, ZNF281, PRELID1, ENSG00000223746, ZMIZ1-AS1, TBC1D9B,
LCE3E, AC002480.1, MRPL55, RN7SL566P, SIDT2, LINC02247, ATG2A, UST, DYNC2I1, FBP1, NUP85, HSD17B2, AL157392.3, ENSG00000239323, EPHB1, MAP3K10, MDC1, NCBP1, PCDH18, ZNF616, DGKZ, STAT2, ENSG00000246250, SUPT4H1, KLK15,
ZNF146, AL731571.1, LINC02761, NEDD4L, CNTNAP4, TADA3, NAT1, ENSG00000174403, ATG9A, AC092171.2, TUBGCP3, COX6B2, ENSG00000271138, AC092332.1, NTM, ENSG00000278909, PHKA2, ENSG00000226455, AC026785.3, CENPT, ENSG00000277782, STAG2, FAM221B, RPSAP1, YJU2B,
AC020922.3, LOC105375781, LINC01391, STXBP5L, HIC1, NMT1, MYC, PRSS23, B4GALNT1, IL16, TTLL8, NUP210P1, PDE6B, GSTZ1, TUBB8P4, ENSG00000213536, LCE3A, AC007527.1, RASSF5, AC009283.1, SF3A2, VPS54, MYRF, WDR25, PACSIN3,
PDK2, DNAJC22, CDCA2, CTNND2, ZFHX2
